# Propiomazine

Organism: Homo sapiens
Source: Harmonizome dataset DrugBank Drug Targets
Set type: drug
Association: protein-drug associations by manual literature curation
Measurement: association by literature curation

Genes (14):
- ADRA1A (adrenoceptor alpha 1A)
- ADRA1B (adrenoceptor alpha 1B)
- ADRA1D (adrenoceptor alpha 1D)
- CHRM1 (cholinergic receptor muscarinic 1)
- CHRM2 (cholinergic receptor muscarinic 2)
- CHRM3 (cholinergic receptor muscarinic 3)
- CHRM4 (cholinergic receptor muscarinic 4)
- CHRM5 (cholinergic receptor muscarinic 5)
- DRD1 (dopamine receptor D1)
- DRD2 (dopamine receptor D2)
- DRD4 (dopamine receptor D4)
- HRH1 (histamine receptor H1)
- HTR2A (5-hydroxytryptamine receptor 2A)
- HTR2C (5-hydroxytryptamine receptor 2C)

Link: http://www.drugbank.ca/drugs/DB00777
